# MDK

Organism: Homo sapiens
Source: Enrichr library BioPlex 2017
Set type: proteins that physically interact with the named protein or belong to its complex
Resource: http://bioplex.hms.harvard.edu/

Genes (28):
AFF4 BOD1L1 BRD2 CHD9 CLK2 CWC22 CXXC1 EPB41L5 H1-1 KBTBD7 MLLT3 NAF1 NKAP NOS1AP PNN PPIG PTPN9 RPL36AL RPP25 RPS27A SETD1A SIN3A SORL1 SRRM2 TNRC18
UBE2O UBTF ZCCHC17
